Organism: Homo sapiens
Source: ChEA3 tissue library, endocrine glands
Content: genes co-expressed with the factor in samples of this tissue

Co-expressed genes (300):
RP11-9E13.4, SSX7, RP11-384B12.3, RP11-83A24.1, RP5-1059H15.1, OR5AW1P, RP11-506H20.2, AC136616.1, TAS2R62P, RP11-108N13.1, RPL31P52, RP11-348A7.1, RP11-378I6.2, VAX1, ESRRAP1, CTBP2P7, CTC-499B15.1, SPATA31D2P, AK4P2, ZEB2P1, TP53TG3E, RP11-546B8.6, TMCO5A, PTBP1P, C3P1,
ZSWIM5P2, CTD-2110K23.1, ENO1P2, PDX1, RP11-366M4.18, MARK2P13, CFHR5, RP11-597A11.4, CTD-2126E3.5, RP11-368M16.10, OR1G1, SPMAP1, CIMIP7, PADI6, SLC22A12, PPP1R26P2, RP11-126O22.6, RP11-681L4.2, RP11-366M4.8, RP11-504E21.1, AC005014.5, HM190170.1, AZGP1P2, RP11-679I18.4, MROH3P,
REXO1L4P, OR52B3P, OR6B1, FAM166AP3, PPP1R26P5, CTC-360J11.7, PUDPP1, RP11-347H15.2, SPPL2C, KRTAP5-8, TSPY2, OR8D4, RP11-147B8.4, RP11-561N12.5, ZSWIM5P1, VN1R76P, RP11-351I21.6, AADACL3, PLA2G2F, RP11-85L21.5, SMARCE1P5, ASNSP6, OR51F3P, OR8K5, TSPY3,
OR7E15P, GAGE10, IFNA4, RP11-391J13.1, OR10K1, CLUHP5, SRIP1, GUSBP10, CRISP1, AC084121.17, RP11-306K13.1, NPAS4, OR13C9, TMEM89, LPCAT2BP, GAS2L2, TSPY8, IMPDH1P6, CTD-2267G17.2, PYHIN5P, AC092421.1, OR4K14, AC006466.5, RP11-379K17.5, ITM2BP1,
CH17-13I23.2, ATOH1, KRT8P47, RPSAP62, DUX4L34, FRG2LP, TSPY10, RP11-378J18.6, RP11-20B24.3, RBM22P5, LL0XNC01-116E7.5, TRMT112P7, OR7E115P, RP11-1084J3.1, KRT8P7, RP11-25C15.1, RIMKLBP1, RFKP2, SLAMF9, SNRPFP2, XXBAC-B476C20.10, TSEN15P1, IFNA16, RP11-126O22.7, CEND1P1,
TBC1D3P6, SLC38A8, DUX4L46, FAM166AP2, RP11-635O16.1, FAM90A21P, TUBB4BP5, RP11-160C18.4, LMX1A, TRPC3, CCT4P1, CYP4F34P, MTND5P3, CYP4F2, RP11-434C1.5, KIF2B, CTD-2224J9.7, RP11-213G2.5, OR3A2, RP11-451O13.1, AC023274.6, CCDC63, GS1-304P7.2, TRIM49D1, OR7E111P,
RP11-184C23.4, C1GALT1P3, ABCD1P3, RP11-323I15.2, UNC93A, RP11-108B14.4, RP11-690C23.4, FUNDC2P4, SLC25A5P6, CTD-2022H16.1, HTR1B, RPS5P2, AZGP1P1, PPP2R2DP1, TBX10, TRIM49D2, AC087499.5, IL22RA2, C4orf50, DUSP29, RP11-19G24.2, RP11-358N4.3, RP11-1325J9.1, RP11-613H2.3, CTD-3088G3.4,
KCNH4, PRB1, GARIN1A, RP11-548K12.4, USP17L7, PCMTD1P7, OR4C15, AHCYP4, CTB-50L17.2, POM121L10P, RP11-44F14.4, PRAMEF5, CH507-154B10.3, RP11-71B7.1, H1-8, OR2T11, DNM1P48, AC027124.2, RP11-67H24.1, OR10G5P, OR5B2, RP11-536C10.11, MRPS21P8, DUX4, OR5P1P,
RP11-96K14.1, SDCBPP2, RP11-3J11.1, RP11-163O19.3, SNX33P1, TP53TG3C, RP11-74E24.2, SPATC1, GUCY2GP, AC112198.1, HOXA2, RP11-807H22.6, HMGB3P5, COL6A4P2, AFG3L2P1, AF131216.1, ZSWIM5P3, GAPDHP55, PGC, OR7E140P, CTD-2517O10.5, RP11-744H18.1, HMGA1P7, CCIN, CTD-2272G21.2,
PPP6R2P1, NPB, RP11-331F4.1, CYP2G2P, RP11-3K24.1, CHRM1, RP11-694I15.7, ETV3L, PTMAP1, PPP1R10P1, CTD-2119L1.1, RP11-9M16.3, OR10H4, LGALS16, MYF5, RP11-548K12.3, SPDYE20P, PFKFB1, KCTD9P2, OLFM3, LDHAL6DP, CTC-455F18.3, RPL21P1, CH17-38B12.4, CIMAP2,
SNAI3, RP1-209B5.2, DUX4L37, SERBP1P3, TERT, MAFIP, DUSP8P2, ARMH1, NCAN, MGAT4D, NLRP6, SCOCP1, SSX6P, LINC00266-2P, C16orf90, FAM194C, CEACAMP1, USP17L8, NDUFA9P1, CTA-292E10.7, RPL21P24, RP11-561O4.1, OR7E4P, RP11-287J9.1, IGFL1P1,
RP11-176H8.3, GRID2IP, RP11-5A11.1, RPL34P6, TUBG1P, USP17L20, KRT8P32, RLBP1, LCE1E, CLEC18B, PIGZ, RP11-576C12.1, DLK2, NOX3, RP11-173M1.5, PDIA2, FAM197Y2, GOLGA6C, MICD, SSX4, SSX4B, SNRPCP14, NPIPB9, GJC3, OR7E126P

Transcription factor: ISX (intestine specific homeobox)
